mepivacaine
Homo sapiens, DSigDB

Evidence: approved drug, ChEMBL activity

Targets (4):
- CYP2C19 (cytochrome P450 family 2 subfamily C member 19)
- CYP2D6 (cytochrome P450 family 2 subfamily D member 6 (gene/pseudogene))
- CYP1A2 (cytochrome P450 family 1 subfamily A member 2)
- CYP2C9 (cytochrome P450 family 2 subfamily C member 9)
